Organism: Homo sapiens
Source: Harmonizome dataset GO Biological Process Annotations 2025
Set type: biological process
Association: gene-biological process associations from curated gene annotations
Measurement: association by literature curation

Genes (7):
- TEFM (transcription elongation factor, mitochondrial)
- CHCHD10 (coiled-coil-helix-coiled-coil-helix domain containing 10)
- KANSL3 (KAT8 regulatory NSL complex subunit 3)
- KANSL1 (KAT8 regulatory NSL complex subunit 1)
- KAT8 (lysine acetyltransferase 8)
- METTL4 (methyltransferase 4, N6-adenosine)
- MTRES1 (mitochondrial transcription rescue factor 1)

Gene list: regulation of mitochondrial transcription
Link: http://amigo.geneontology.org/amigo/term/GO:1903108
